FOXF1 (forkhead box F1)
Homo sapiens, ChEA3 tissue library, retina

Content: genes co-expressed with the factor in samples of this tissue

Co-expressed genes (300):
COL6A3, HBD, TNFRSF11B, CD248, PDE5A, SNAI2, ANPEP, GALNT5, MRGPRF, CHRM2, TRPA1, ANO4, EMILIN1, RP11-404P21.9, TEX29, PTGS1, ACTG2, GPR20, PAMR1, PCOLCE, HGF, RP11-100G15.10, BDKRB2, COL6A2, CPED1,
PDGFRA, FOXL1, LPAR1, HOXB5, PRRX2, ANGPT1, PTGER2, CCN4, SHISA3, CCDC68, RIPOR3, TBX3, DPP4, TMEM119, CLEC11A, LTBP1, ADAMTS2, TRHDE, RP13-461N9.2, COL1A2, TNC, BDKRB1, SOCS1, CAVIN3, FZD7,
TEK, TRPV2, ALDH1L2, HOXB3, CTD-2210A23.1, CTHRC1, ZNF469, CASS4, HOXA5, ACVRL1, CAVIN2, TWSG1, CDC42EP5, RP1-140K8.3, HOXA2, S1PR2, RFX8, PCDH18, COL12A1, MMP1, RAC2, TBXAS1, RP11-807C20.2, COL6A1, IL1R1,
KDELR3, RP11-861L17.2, MT1L, ABCC4, IL7R, ITGA2, TNFRSF19, SHROOM2P1, TRIM55, WNT2, LY96, RECK, HIC1, TRBV11-3, KISS1, TCF21, HOXA7, TBX5, HOXB4, COL1A1, SEPTIN11, ARID5B, ZCCHC13, FGL2, CDY4P,
COL5A2, DSEL, CXCL10, RPL36P2, ADAM33, WNT5A, RP11-98E6.1, AGKP1, USP44, CASP1, RP11-21G15.1, RP4-682E18.1, HOXB2, AC093162.3, SH3RF3, RPL17P40, AC004911.2, SRPX2, MASP1, GRK5, DUXA, HOXA4, ENG, CTD-2228K2.1, HAS2,
RP11-322D14.1, HOXA3, HSPE1P21, LYPD1, RAB7B, MRPS21P9, RP11-626I20.1, CREB3L1, HHEX, RP11-501M7.1, DDI1, ADAMTS1, TNFSF4, AC013474.4, LACC1, SLFN11, TIMM8AP1, PLAT, VN1R96P, TAF7L, GBP3, ZNF839P1, LPAR3, HOXB6, SVEP1,
DIRC1, FOXF2, CLMP, SNRPGP5, RP11-503I22.2, HMGN1P34, GDF5, TBC1D3P6, WNT16, KITLG, IL16, ECM1, TSHZ3, KRTAP1-5, POSTN, RP11-449L13.2, RND3, LCE2C, RASL11A, FILIP1L, RTL1, STOM, FAM180A, COL15A1, PITX1,
DCN, SGCZ, PRKG1, WARS1, GNB4, SLC7A11, AK5, GABRB1, TRPC6, AC003045.1, SNX18, ICAM5, FTL, APOBEC3C, SLC9A9, TWIST2, SPMAP2L, RP4-680D5.4, EDNRA, FST, GLT8D2, NALF1, GYPC, DNAH5, GRPR,
CD109, SRPX, CD99, AC084290.2, ST3GAL1, RP11-15E18.5, HRH1, RP4-654C18.1, RP11-424M22.1, FGF7, GREM1, ZCCHC24, RP11-745H7.1, IGFBP4, BDNF, COL4A6, LRRC17, RAB13, ITGA1, RP3-405J10.2, BLID, ARSJ, RP11-56L13.4, VN1R8P, OR51F5P,
AC006026.12, SIX4, RP11-686D22.3, GLRX, SMPDL3A, AP000350.6, CTD-2182N23.1, MMP23B, MMP19, SERF1AP1, OR52B6, CTC-308K20.4, CTD-2547E10.5, PIEZO2, RP11-686D22.7, TENT5C, LDB2, PRDX6, NABP1, ANKRD36BP1, HSD3BP5, OLFML3, BAG2, CD4, RAB3B,
EVA1B, RP11-136F16.2, BTN3A3, CASP4, FUNDC2P4, MYOCD, CD44, RCN3, IGFBP5, F3, RUNX1, AC002366.3, CDK2AP1, EYA4, RP11-638I2.10, PPARG, TNFRSF21, RAB23, AC009517.2, ALPK2, AC012362.3, STAMBPL1, RP11-629O1.3, EFNB1, SEC24D,
GLIPR2, DSE, PEAR1, CKAP4, FKBP14, AHRR, NID1, SLFN12, RP11-354B3.1, IFI16, MOV10L1, TMEM263, RGS10, RP11-776K3.1, RRN3P2, MYLK, CHCHD3P2, SERPINH1, IL15RA, GALNT6, STYX, UBE2D3P3, RPL7AP28, RP11-416H1.1, EIF2AK4
